Relations of Homo sapiens SOX17 in curated interaction databases, through Pathway Commons

SOX17 interacts with APBA3 (IntAct) [PMID 26948053]; ARID1A (IntAct/BioGRID) [PMID 35140242]; ARID1B (IntAct/BioGRID) [PMID 35140242]; ARID2 (IntAct/BioGRID) [PMID 35140242]; ARID3A (IntAct/BioGRID) [PMID 35140242]; ARID3B (IntAct/BioGRID) [PMID 35140242]; ASH2L (IntAct/BioGRID) [PMID 35140242]; ATXN1L (IntAct/BioGRID) [PMID 35140242]; BCL7A (IntAct/BioGRID) [PMID 35140242]; BCL7B (IntAct/BioGRID) [PMID 35140242]; BCL9 (IntAct/BioGRID) [PMID 35140242]; BCOR (IntAct/BioGRID) [PMID 35140242]; BRD7 (IntAct/BioGRID) [PMID 35140242]; C7orf50 (IntAct/BioGRID) [PMID 35140242]; CHD7 (IntAct/BioGRID) [PMID 35140242]; CIC (IntAct/BioGRID) [PMID 35140242]; CTNNB1 (IntAct/HPRD) [PMID 15163629, 17875931]; DDX24 (IntAct/BioGRID) [PMID 35140242]; DNTTIP1 (IntAct/BioGRID) [PMID 35140242]; DPF1 (IntAct/BioGRID) [PMID 35140242]; DPF2 (IntAct/BioGRID) [PMID 35140242]; E2F6 (IntAct/BioGRID) [PMID 35140242]; EBNA1BP2 (IntAct/BioGRID) [PMID 26496610]; EEFSEC (IntAct/BioGRID) [PMID 26496610]; EHMT2 (IntAct/BioGRID) [PMID 35140242].
SOX17 interacts with FBRS (IntAct/BioGRID) [PMID 35140242]; FOXC1 (IntAct/BioGRID) [PMID 35140242]; FOXP4 (IntAct/BioGRID) [PMID 35140242]; GPS2 (IntAct/BioGRID) [PMID 35140242]; GTPBP4 (IntAct/BioGRID) [PMID 35140242]; HNF1B (BioGRID) [PMID 35140242]; HNF4A (BIND) [PMID 14988562]; HOMER3 (IntAct/BioGRID) [PMID 26496610]; HOXA5 (IntAct/BioGRID) [PMID 35140242]; KDM2B (IntAct/BioGRID) [PMID 35140242]; KDM6A (IntAct/BioGRID) [PMID 35140242]; KMT2C (IntAct/BioGRID) [PMID 35140242]; KMT2D (IntAct/BioGRID) [PMID 35140242]; LDB1 (IntAct/BioGRID) [PMID 35140242]; MIDEAS (IntAct/BioGRID) [PMID 35140242]; MIER1 (IntAct/BioGRID) [PMID 35140242]; MRPL11 (IntAct/BioGRID) [PMID 35140242]; MRPS12 (IntAct/BioGRID) [PMID 35140242]; NCOA2 (IntAct/BioGRID) [PMID 35140242]; NCOA3 (IntAct/BioGRID) [PMID 35140242]; NCOA6 (IntAct/BioGRID) [PMID 35140242]; NCOR1 (IntAct/BioGRID) [PMID 35140242]; NCOR2 (IntAct/BioGRID) [PMID 35140242]; NFIA (IntAct/BioGRID) [PMID 35140242]; NFIB (IntAct/BioGRID) [PMID 35140242].
SOX17 interacts with NFIC (IntAct/BioGRID) [PMID 35140242]; NFIX (BioGRID) [PMID 35140242]; NKX2-4 (IntAct/BioGRID) [PMID 35140242]; PAXIP1 (IntAct/BioGRID) [PMID 35140242]; PBRM1 (IntAct/BioGRID) [PMID 35140242]; PCGF1 (IntAct/BioGRID) [PMID 35140242]; PHF10 (IntAct/BioGRID) [PMID 35140242]; POLDIP3 (IntAct/BioGRID) [PMID 35140242]; POU2F1 (IntAct/BioGRID) [PMID 35140242]; PRR12 (IntAct/BioGRID) [PMID 35140242]; PWP1 (IntAct/BioGRID) [PMID 35140242]; RPL38 (IntAct/BioGRID) [PMID 26496610]; SALL1 (IntAct/BioGRID) [PMID 35140242]; SATB2 (IntAct/BioGRID) [PMID 35140242]; SMARCA2 (IntAct/BioGRID) [PMID 35140242]; SMARCD1 (IntAct/BioGRID) [PMID 35140242]; SMARCD2 (IntAct/BioGRID) [PMID 35140242]; SMARCE1 (IntAct/BioGRID) [PMID 35140242]; SS18 (IntAct/BioGRID) [PMID 35140242]; SSBP1 (IntAct/BioGRID) [PMID 35140242]; SSX2 (BioGRID) [PMID 35140242]; SSX2B (BioGRID) [PMID 35140242]; SUDS3 (IntAct/BioGRID) [PMID 35140242]; TBL1X (IntAct/BioGRID) [PMID 35140242]; TCF20 (IntAct/BioGRID) [PMID 35140242].
SOX17 interacts with TFAM (IntAct/BioGRID) [PMID 35140242]; TLE1 (IntAct/BioGRID) [PMID 35140242]; TLE5 (IntAct/BioGRID) [PMID 35140242]; TRIM24 (IntAct/BioGRID) [PMID 35140242]; TRIM33 (IntAct/BioGRID) [PMID 35140242]; TRPS1 (IntAct/BioGRID) [PMID 35140242]; WIZ (IntAct/BioGRID) [PMID 35140242]; ZNF281 (IntAct/BioGRID) [PMID 35140242]; ZNF609 (IntAct/BioGRID) [PMID 35140242]; ZNF644 (IntAct/BioGRID) [PMID 35140242].